# TG(22:1(13Z)/18:0/22:4(7Z,10Z,13Z,16Z))

Organism: Homo sapiens
Source: Harmonizome dataset HMDB Metabolites of Enzymes
Set type: metabolite
Association: protein-metabolite associations by manual literature curation
Measurement: association by literature curation

Genes (34):
CPT1A CEL APOB PNLIPRP1 LIPG CETP CD36 LIPA LIPC PNPLA4 SLC27A1 DGAT1 MGLL APOA5 PNLIP LIPE MOGAT3 APOE MOGAT2 MOGAT1 APOA1 PNPLA3 PLB1 APOA4 CES1
MTTP PNLIPRP2 P4HB LPL LIPF CPT1B DGAT2 CPT2 APOC3

Link: http://www.hmdb.ca/metabolites/HMDB51467
